GO term: pyridoxal kinase activity
Species: Arabidopsis thaliana
Database: Gene Ontology annotations
Description: Catalysis of the reaction: ATP + pyridoxal = ADP + pyridoxal 5'-phosphate.
Identifier: GO:0008478
Parent terms: is a kinase activity; is a phosphotransferase activity, alcohol group as acceptor
Aspect: molecular function
Evidence codes: IBA biological aspect of ancestor; IDA direct assay; IEA electronic annotation

Genes annotated directly (1):
- SOS4 (pfkB-like carbohydrate kinase family protein): enables, IDA PMID:12244454; IEA; IBA
